GO term: regulation of cellular response to insulin stimulus
Species: Macaca mulatta
Database: Gene Ontology annotations
Description: Any process that modulates the frequency, rate or extent of cellular response to insulin stimulus.
Identifier: GO:1900076
Parent terms: is a regulation of response to stimulus; is a regulation of cellular process
Regulates: regulates cellular response to insulin stimulus
Child terms with annotated genes: negative regulation of cellular response to insulin stimulus (25); positive regulation of cellular response to insulin stimulus (14)
Aspect: biological process
Evidence codes: IEA electronic annotation

Genes annotated directly: involved in, IEA (5):
ATP2B1, CUL3, KBTBD2, GPLD1, BGLAP

Further genes annotated to more specific terms (39):
- APPL2 (adaptor protein, phosphotyrosine interacting with PH domain and leucine zipper 2)
- ECHDC3 (enoyl-CoA hydratase domain containing 3)
- RPS6KB1 (ribosomal protein S6 kinase B1)
- GRB10 (growth factor receptor bound protein 10)
- CUL7 (cullin 7)
- IRS1 (insulin receptor substrate 1)
- KANK1 (KN motif and ankyrin repeat domains 1)
- SORL1 (sortilin related receptor 1)
- PIP4K2C (phosphatidylinositol-5-phosphate 4-kinase type 2 gamma)
- UCN2 (urocortin 2)
- NCK1 (NCK adaptor protein 1)
- RBX1 (ring-box 1)
- FBXW8 (F-box and WD repeat domain containing 8)
- TNS2 (tensin 2)
- SNX5 (sorting nexin 5)
- GKAP1 (G kinase anchoring protein 1)
- OSBPL8 (oxysterol binding protein like 8)
- BLVRB (biliverdin reductase B)
- ZBTB7B (zinc finger and BTB domain containing 7B)
- IGF2 (insulin like growth factor 2)
- PRKCQ (protein kinase C theta)
- PRKCD (protein kinase C delta)
- PIP4K2A (phosphatidylinositol-5-phosphate 4-kinase type 2 alpha)
- SIRT1 (sirtuin 1)
- SLC27A4 (solute carrier family 27 member 4)
- PRKCZ (protein kinase C zeta)
- PIP4K2B (phosphatidylinositol-5-phosphate 4-kinase type 2 beta)
- PTPRE (protein tyrosine phosphatase receptor type E)
- PID1 (phosphotyrosine interaction domain containing 1)
- PTPN1 (protein tyrosine phosphatase non-receptor type 1)
- INS (insulin)
- NR1H4 (nuclear receptor subfamily 1 group H member 4)
- ENPP1 (ectonucleotide pyrophosphatase/phosphodiesterase 1)
- INPP5K (inositol polyphosphate-5-phosphatase K)
- C1QTNF12 (C1q and TNF related 12)
- GRB14 (growth factor receptor bound protein 14)
- PTPN11 (protein tyrosine phosphatase non-receptor type 11)
- TRIB3 (tribbles pseudokinase 3)
- MSTN (myostatin)
